# positive regulation of lamellipodium organization (GO:1902745)

Organism: Homo sapiens
Source: miEAA, GO Annotations indirect mature

microRNAs (1):
- hsa-miR-149-5p
